Set: cell cleavage variant WBPhenotype:0000266
Species: Caenorhabditis elegans
Database: WormEnrichr library Phenotypes WormBase 2018
Set type: genes associated with a phenotype

Genes (15):
arf-1, ces-1, ces-2, cnt-2, dnj-11, emb-28, F43G9.14, F43G9.19, lat-1, let-502, oma-1, oma-2, par-5, spd-1, zyg-1
